trunk segmentation
Danio rerio, FishEnrichr library Phenotype GeneRIF Predicted zscore

Set type: genes predicted for the term from their co-expression with genes already linked to it

Genes (109):
rbmx, efnb2b, metap2b, cyp26a1, her11, arf5, irx7, tp53, ddx27, bmp2b, her8a, rac1a, lama1, snai1a, esco2, ssrp1a, crabp2b, rasl11b, fzd7b, elavl1a, pes1, pbx4, nog1, vrtn, smo,
bms1, fgf8a, nusap1, cers2b, dkc1, id1, polr1d, stm, bmp4, snw1, snai1b, hes6, mespba, sae1, lft1, psenen, hspb1, gata2a, col10a1a, tbxta, greb1, leo1, cdkn1ca, cdx1a, olig4,
foxi1, ddx39ab, kri1, apela, meox1, noto, alcamb, dvl2, wnt5b, vox, nom1, ryk, slc43a1a, myf5, wnt11, tbx16l, her1, tbx16, bmper, her7, pnn, hes3, chrd, bmp7a, sp7,
hdac1, znfl1, ccnd1, sox3, ruvbl2, eve1, mych, dld, smarca4a, msgn1, wnt3a, nipblb, akap12b, gbx1, slc2a10, ruvbl1, asb11, nop10, selenoh, cxcr4a, etv5b, snu13b, fbl, cdx4, etv4,
tdgf1, sfrp1a, gar1, pou5f3, otx2a, dpy30, ybx1, ezh2, gsc
